Organism: Homo sapiens
Source: DSigDB
Evidence: text mining of abstracts

Genes named with it (3):
- CYREN (cell cycle regulator of NHEJ): PMID 20537886, 23477886, 23465328, 22082889, 24045217
- GCK (glucokinase): PMID 21700507, 20974027, 21398190, 21640517, 21918742, 20675072
- PLXNA3 (plexin A3): PMID 24613569, 21737357, 23431728, 20211482, 21036486, 21232708

Compound: Hydriodic acid
